Organism: Mus musculus
Source: DIANA-TarBase v9

Targets supported by HITS-CLIP (5):
- Macroh2a1 (macroH2A.1 histone)
- H4c14 (H4 clustered histone 14)
- Scd2 (stearoyl-Coenzyme A desaturase 2)
- Trio (triple functional domain (PTPRF interacting))
- Cry2 (cryptochrome circadian regulator 2)

microRNA: mmu-miR-7027-3p
